Organism: Macaca mulatta
Source: Gene Ontology annotations
Aspect: cellular component
Evidence codes: IBA biological aspect of ancestor; IEA electronic annotation; ISS sequence or structural similarity

Genes annotated directly (9):
- IQCH (IQ motif containing H): is active in, IEA
- SAP30BP (SAP30 binding protein): is active in, IEA
- ALKBH5 (alkB homolog 5, RNA demethylase): located in, IEA | is active in, IBA
- CHTOP (chromatin target of PRMT1): located in, IEA | is active in, IBA
- SF3B1 (splicing factor 3b subunit 1): located in, IEA | is active in, IEA
- ZC3H14 (zinc finger CCCH-type containing 14): located in, IEA | is active in, IEA
- SRSF3 (serine and arginine rich splicing factor 3): is active in, IBA; IEA | located in, IEA
- SRY (sex determining region Y): located in, IEA; ISS
- CD2BP2 (CD2 cytoplasmic tail binding protein 2): colocalizes with, IEA | located in, IEA

Genes annotated directly: located in, IEA (336):
CASC3, PRKAA1, RAD18, C11H12orf57, PRPF18, PHF7, MAML3, CXXC1, SNRNP40, PNN, ISY1, RING1, EIF4A3, F6W8R8, TKT, UBASH3A, PRPF19, MAML1, MAPK14, TRIM69, IL15, BRD2, BAZ2A, PPIH, SMG7,
LHPP, NR4A1, NR2F6, EAPP, PAK2, SCNM1, STX12, NCAPG2, PRKN, PSKH1, ATOH8, WT1, RBM11, SNW1, NONO, ZBTB16, SDE2, DUSP11, BCAS2, ACIN1, DDX17, PLAG1, DYRK1A, DGKQ, MAML2,
TERT, GLI3, PIAS2, TCF15, PRPF4, TENM1, PIN1, NDC80, FTO, DZIP1, SMU1, SNRNP70, U2AF1L4, PDX1, PRKAA2, THRAP3, KLF15, LUC7L2, S100PBP, ATPAF2, ASCC1, SRPK1, CPSF6, HIPK1, NR0B1,
NUGGC, WTAP, SCAPER, COPS4, H2AX, LPXN, THOC6, DDX5, SMNDC1, SAP130, SNRPB2, CRNKL1, DDX46, ZC3H18, BMP2K, ASCC3, ZC3H11A, PRKACA, RSBN1L, KAT6A, NSRP1, SFPQ, DACH1, PRP4K, POLR2D,
SRP54, GLIS2, SDCBP2, ZNF106, HEXIM2, PCBP1, SPOP, DAZAP2, PIAS1, BASP1, RNPS1, JADE1, CCNL2, PIP5K1A, CDC40, SGK1, EHMT2, AP5Z1, HIF1A, NOC3L, DDX42, PHF5A, LIMK1, TAF5L, PRPF6,
RBM39, PSPC1, OGG1, SMC6, CIRSR, SART3, THOC7, TFIP11, MSX2, SON, SRPK2, SMC4, CSNK1A1, EPAS1, API5, NR1H4, EIF4E, THOC1, NSL1, MAPK9, SARNP, CLK2, PPP1R8, HP1BP3, ARL6IP4,
MBD4, PLRG1, STK17A, GCNT1, PPP4R3A, SRSF2, HSF4, ZNF446, RREB1, CWC15, FIBP, DHX36, KAZN, TMEM179B, HIF3A, MTREX, ZNF217, ZNF621, SFMBT2, DDX39B, PIAS3, USP36, A0A5F7ZQY8, METTL3, CDK12,
DYRK3, SNRPA1, HBP1, SGO1, BNIP3L, LOC701413, DGKZ, LUC7L3, AKAP8L, SRRM1, OIP5, CWC25, ILRUN, CHD5, SART1, GSC, CD274, ELL, RADX, WBP4, POLI, HDAC5, FBXL4, ETAA1, MRTFB,
A0A1D5QUX7, MSL1, IFI16, POMP, NRDE2, ADAMTS4, LOC719351, SRSF11, TCP11L2, SRSF6, RBM10, U2AF1, AR, SUMO1, MEF2C, CDK13, SAP18, ZNF830, CSNK1A1L, CALML6, UNC45A, RBM27, ESX1, LOC711104, IK,
SF3B2, ZBTB18, PSME4, RTEL1, SYF2, CTR9, PRCC, SRSF5, BCLAF1, MECOM, GTF2H4, ARGLU1, PALB2, GADD45A, KIF22, SF3A1, COP1, VIRMA, SEL1L2, CDYL, SPRTN, VPS72, HNRNPU, PARN, SIRT7,
CWC22, BARD1, SRSF1, EP400, NFATC4, RNF34, ITPKC, GPATCH2, YLPM1, PASD1, HABP4, INPPL1, LOC712329, POU4F2, TCF12, EXOSC7, DHX15, CDC34, FOXO4, MBD1, WRN, PRPF31, CRY2, FEV, EFTUD2,
A0A1D5Q1A7, WHR1, TCIM, ATXN2L, NXPE3, NXF1, HSBP1, YTHDC1, HDAC4, NR4A2, SF3A3, SRSF4, PPP1R16B, CDC25C, BRD1, PRPF40A, RSRC1, SRRM2, CACTIN, RBM15, GLI2, SLU7, GRK5, RBBP6, LMNA,
GCAT, IL16, THOC3, PQBP1, KMT2E, CCNL1, PPIG, H1-4, SREK1, PATL1, EXO5, ABITRAM, NR3C1, PPP4R3B, APEX1, PRPF40B, RFXAP, CLK3, HSPB6, RBM8A, RBM25, CBLL1, USH1G, RBM15B, CDC5L,
HOXA6, TOE1, PRPF8, RUVBL1, SMURF2, ELOA, THAP7, PPIE, ZNF821, RCHY1, NRIP1

Genes annotated directly: is active in, IBA | located in, IEA (15):
AKAP17A, FYTTD1, TUT1, TOPORS, U2AF2, PNISR, PLCB1, POLDIP3, A0A1D5QUK8, AFF2, SRSF10, FAM76B, HSPB3, LOC713490, RMI2

Genes annotated directly: is active in, IBA (6):
- A0A5F7ZPQ2
- SRSF7 (serine and arginine rich splicing factor 7)
- SRSF9 (serine and arginine rich splicing factor 9)
- SRSF12 (serine and arginine rich splicing factor 12)
- SRSF8 (serine and arginine rich splicing factor 8)
- ZC3H13 (zinc finger CCCH-type containing 13)

GO term: nuclear speck
A discrete extra-nucleolar subnuclear domain, 20-50 in number, in which splicing factors are seen to be localized by immunofluorescence microscopy.
Identifier: GO:0016607
Synonyms: nuclear speckle; nuclear speckles; splicing speckle
Parent terms: is a nuclear ribonucleoprotein granule
